# adenylate cyclase-inhibiting dopamine receptor signaling pathway

Organism: Rattus norvegicus
Source: Gene Ontology annotations
Aspect: biological process
Evidence codes: IBA biological aspect of ancestor; IDA direct assay; IEA electronic annotation; ISO sequence orthology; ISS sequence or structural similarity

An adenylate cyclase-inhibiting G protein-coupled receptor signaling pathway initiated by dopamine binding to its receptor, and ending with the regulation of a downstream cellular process.

Genes annotated directly (7):
- Gnai1 (G protein subunit alpha i1): involved in, ISO
- Flna (filamin A): involved in, IEA; ISO
- Adcy5 (adenylate cyclase 5): acts upstream of or within, ISO
- Gnao1 (G protein subunit alpha o1): involved in, ISO
- Drd4 (dopamine receptor D4): acts upstream of or within, ISO | involved in, IEA; ISS; ISO
- Drd2 (dopamine receptor D2): acts upstream of or within, ISO | involved in, IDA PMID:2410769; IEA; IBA; ISO
- Drd3 (dopamine receptor D3): involved in, IDA PMID:8302280; IEA; IBA; ISO

Identifier: GO:0007195
Synonyms: dopamine receptor, adenylate cyclase inhibiting pathway; dopamine receptor, adenylyl cyclase inhibiting pathway; inhibition of adenylate cyclase activity by dopamine receptor signalling pathway
Parent terms: is a adenylate cyclase-inhibiting G protein-coupled receptor signaling pathway; is a G protein-coupled dopamine receptor signaling pathway
